Acute On Chronic Pancreatitis
Homo sapiens, Harmonizome dataset DisGeNET Gene-Disease Associations

Link: https://www.disgenet.org/browser/0/1/0/C0262417
Set type: disease
Association: gene-disease associations curated from genetic association studies
Measurement: genetic association by data aggregation from genome-wide association and other genetic association studies

Genes (18):
SPINK1, ERBB2, KRT8, SOAT1, YAP1, AQP1, DPYSL3, IL22RA1, ACE, IL6, IL18, PRSS2, ADH1C, ADH5, PRSS1, TMPRSS15, DPP4, IL22
